Organism: Homo sapiens
Source: GTRD 20.06 (part 3 of 6)
Method: at least one ChIP-seq meta-cluster of the factor in the promoter, -1000 to +100 bp from the transcription start site

Bound genes, continued:
ENSG00000253428, ENSG00000253477, ENSG00000253552, ENSG00000253553, ENSG00000253563, ENSG00000253582, ENSG00000253603, ENSG00000253618, ENSG00000253633, ENSG00000253669, ENSG00000253688, ENSG00000253695, ENSG00000253720, ENSG00000253785, ENSG00000253882, ENSG00000253884, ENSG00000253893, ENSG00000253917, ENSG00000253981, ENSG00000254013, ENSG00000254027, ENSG00000254064, ENSG00000254105, ENSG00000254151, ENSG00000254271,
ENSG00000254286, ENSG00000254332, ENSG00000254367, ENSG00000254427, ENSG00000254454, ENSG00000254483, ENSG00000254496, ENSG00000254502, ENSG00000254518, ENSG00000254554, ENSG00000254610, ENSG00000254635, ENSG00000254670, ENSG00000254678, ENSG00000254692, ENSG00000254732, ENSG00000254762, ENSG00000254780, ENSG00000254791, ENSG00000254854, ENSG00000254860, ENSG00000254871, ENSG00000254924, ENSG00000254929, ENSG00000254966,
ENSG00000254973, ENSG00000255045, ENSG00000255050, ENSG00000255054, ENSG00000255104, ENSG00000255121, ENSG00000255136, ENSG00000255139, ENSG00000255145, ENSG00000255166, ENSG00000255182, ENSG00000255198, ENSG00000255230, ENSG00000255234, ENSG00000255236, ENSG00000255254, ENSG00000255292, ENSG00000255326, ENSG00000255330, ENSG00000255339, ENSG00000255400, ENSG00000255432, ENSG00000255439, ENSG00000255507, ENSG00000255508,
ENSG00000255513, ENSG00000255517, ENSG00000255551, ENSG00000255568, ENSG00000255575, ENSG00000255642, ENSG00000255663, ENSG00000255725, ENSG00000255730, ENSG00000255734, ENSG00000255835, ENSG00000255872, ENSG00000255909, ENSG00000255921, ENSG00000255992, ENSG00000256028, ENSG00000256030, ENSG00000256073, ENSG00000256100, ENSG00000256151, ENSG00000256167, ENSG00000256206, ENSG00000256248, ENSG00000256276, ENSG00000256377,
ENSG00000256407, ENSG00000256448, ENSG00000256500, ENSG00000256514, ENSG00000256540, ENSG00000256566, ENSG00000256591, ENSG00000256594, ENSG00000256632, ENSG00000256646, ENSG00000256720, ENSG00000256742, ENSG00000256825, ENSG00000256861, ENSG00000256913, ENSG00000256943, ENSG00000256950, ENSG00000256966, ENSG00000256969, ENSG00000257052, ENSG00000257060, ENSG00000257129, ENSG00000257135, ENSG00000257155, ENSG00000257252,
ENSG00000257303, ENSG00000257327, ENSG00000257341, ENSG00000257379, ENSG00000257390, ENSG00000257433, ENSG00000257488, ENSG00000257489, ENSG00000257512, ENSG00000257622, ENSG00000257657, ENSG00000257668, ENSG00000257674, ENSG00000257718, ENSG00000257800, ENSG00000257818, ENSG00000257830, ENSG00000257839, ENSG00000257878, ENSG00000257921, ENSG00000257954, ENSG00000258017, ENSG00000258018, ENSG00000258072, ENSG00000258082,
ENSG00000258101, ENSG00000258120, ENSG00000258128, ENSG00000258130, ENSG00000258186, ENSG00000258197, ENSG00000258230, ENSG00000258256, ENSG00000258285, ENSG00000258290, ENSG00000258300, ENSG00000258311, ENSG00000258325, ENSG00000258384, ENSG00000258404, ENSG00000258425, ENSG00000258457, ENSG00000258465, ENSG00000258469, ENSG00000258539, ENSG00000258568, ENSG00000258569, ENSG00000258611, ENSG00000258633, ENSG00000258653,
ENSG00000258655, ENSG00000258658, ENSG00000258665, ENSG00000258674, ENSG00000258677, ENSG00000258691, ENSG00000258704, ENSG00000258728, ENSG00000258741, ENSG00000258748, ENSG00000258754, ENSG00000258759, ENSG00000258790, ENSG00000258793, ENSG00000258813, ENSG00000258881, ENSG00000258924, ENSG00000258957, ENSG00000258959, ENSG00000258982, ENSG00000258999, ENSG00000259003, ENSG00000259010, ENSG00000259050, ENSG00000259053,
ENSG00000259054, ENSG00000259059, ENSG00000259060, ENSG00000259066, ENSG00000259080, ENSG00000259088, ENSG00000259115, ENSG00000259130, ENSG00000259132, ENSG00000259164, ENSG00000259171, ENSG00000259215, ENSG00000259246, ENSG00000259251, ENSG00000259275, ENSG00000259285, ENSG00000259308, ENSG00000259316, ENSG00000259319, ENSG00000259346, ENSG00000259347, ENSG00000259349, ENSG00000259354, ENSG00000259363, ENSG00000259370,
ENSG00000259375, ENSG00000259404, ENSG00000259413, ENSG00000259424, ENSG00000259433, ENSG00000259461, ENSG00000259467, ENSG00000259498, ENSG00000259522, ENSG00000259531, ENSG00000259557, ENSG00000259577, ENSG00000259579, ENSG00000259585, ENSG00000259592, ENSG00000259595, ENSG00000259609, ENSG00000259630, ENSG00000259657, ENSG00000259677, ENSG00000259685, ENSG00000259687, ENSG00000259691, ENSG00000259700, ENSG00000259707,
ENSG00000259717, ENSG00000259720, ENSG00000259753, ENSG00000259755, ENSG00000259774, ENSG00000259784, ENSG00000259788, ENSG00000259826, ENSG00000259827, ENSG00000259843, ENSG00000259867, ENSG00000259917, ENSG00000259943, ENSG00000259984, ENSG00000259993, ENSG00000260000, ENSG00000260007, ENSG00000260018, ENSG00000260036, ENSG00000260057, ENSG00000260081, ENSG00000260093, ENSG00000260101, ENSG00000260148, ENSG00000260156,
ENSG00000260170, ENSG00000260213, ENSG00000260219, ENSG00000260233, ENSG00000260249, ENSG00000260274, ENSG00000260281, ENSG00000260282, ENSG00000260285, ENSG00000260338, ENSG00000260342, ENSG00000260350, ENSG00000260352, ENSG00000260382, ENSG00000260404, ENSG00000260430, ENSG00000260443, ENSG00000260475, ENSG00000260493, ENSG00000260498, ENSG00000260519, ENSG00000260526, ENSG00000260537, ENSG00000260565, ENSG00000260572,
ENSG00000260608, ENSG00000260657, ENSG00000260658, ENSG00000260669, ENSG00000260714, ENSG00000260729, ENSG00000260735, ENSG00000260742, ENSG00000260774, ENSG00000260778, ENSG00000260806, ENSG00000260837, ENSG00000260870, ENSG00000260874, ENSG00000260899, ENSG00000260927, ENSG00000260992, ENSG00000261002, ENSG00000261017, ENSG00000261029, ENSG00000261054, ENSG00000261067, ENSG00000261071, ENSG00000261130, ENSG00000261147,
ENSG00000261202, ENSG00000261215, ENSG00000261220, ENSG00000261227, ENSG00000261242, ENSG00000261395, ENSG00000261420, ENSG00000261423, ENSG00000261427, ENSG00000261431, ENSG00000261439, ENSG00000261459, ENSG00000261485, ENSG00000261514, ENSG00000261549, ENSG00000261553, ENSG00000261575, ENSG00000261595, ENSG00000261717, ENSG00000261832, ENSG00000261884, ENSG00000261886, ENSG00000262099, ENSG00000262294, ENSG00000262304,
ENSG00000262481, ENSG00000262539, ENSG00000262560, ENSG00000262583, ENSG00000262587, ENSG00000262633, ENSG00000262660, ENSG00000262728, ENSG00000262879, ENSG00000262920, ENSG00000263020, ENSG00000263063, ENSG00000263096, ENSG00000263212, ENSG00000263219, ENSG00000263293, ENSG00000263307, ENSG00000263312, ENSG00000263366, ENSG00000263370, ENSG00000263460, ENSG00000263620, ENSG00000263627, ENSG00000263709, ENSG00000263809,
ENSG00000263884, ENSG00000263917, ENSG00000263934, ENSG00000264070, ENSG00000264148, ENSG00000264187, ENSG00000264300, ENSG00000264431, ENSG00000264488, ENSG00000264538, ENSG00000264545, ENSG00000264575, ENSG00000264668, ENSG00000264772, ENSG00000264845, ENSG00000264920, ENSG00000265008, ENSG00000265028, ENSG00000265099, ENSG00000265136, ENSG00000265168, ENSG00000265257, ENSG00000265342, ENSG00000265451, ENSG00000265574,
ENSG00000265818, ENSG00000265888, ENSG00000266013, ENSG00000266149, ENSG00000266202, ENSG00000266441, ENSG00000266448, ENSG00000266673, ENSG00000266708, ENSG00000266824, ENSG00000266844, ENSG00000266865, ENSG00000266904, ENSG00000266929, ENSG00000266950, ENSG00000266969, ENSG00000266994, ENSG00000267001, ENSG00000267002, ENSG00000267047, ENSG00000267059, ENSG00000267084, ENSG00000267110, ENSG00000267140, ENSG00000267142,
ENSG00000267144, ENSG00000267147, ENSG00000267166, ENSG00000267168, ENSG00000267173, ENSG00000267228, ENSG00000267245, ENSG00000267261, ENSG00000267265, ENSG00000267278, ENSG00000267280, ENSG00000267282, ENSG00000267299, ENSG00000267312, ENSG00000267314, ENSG00000267321, ENSG00000267322, ENSG00000267332, ENSG00000267334, ENSG00000267335, ENSG00000267340, ENSG00000267348, ENSG00000267352, ENSG00000267375, ENSG00000267416,
ENSG00000267422, ENSG00000267432, ENSG00000267475, ENSG00000267477, ENSG00000267519, ENSG00000267530, ENSG00000267532, ENSG00000267533, ENSG00000267552, ENSG00000267559, ENSG00000267592, ENSG00000267598, ENSG00000267618, ENSG00000267640, ENSG00000267642, ENSG00000267648, ENSG00000267676, ENSG00000267681, ENSG00000267685, ENSG00000267699, ENSG00000267725, ENSG00000267737, ENSG00000267740, ENSG00000267750, ENSG00000267751,
ENSG00000267760, ENSG00000267767, ENSG00000267778, ENSG00000267799, ENSG00000267827, ENSG00000267852, ENSG00000267858, ENSG00000267905, ENSG00000267952, ENSG00000267986, ENSG00000268061, ENSG00000268083, ENSG00000268107, ENSG00000268157, ENSG00000268173, ENSG00000268186, ENSG00000268230, ENSG00000268364, ENSG00000268400, ENSG00000268412, ENSG00000268510, ENSG00000268614, ENSG00000268643, ENSG00000268723, ENSG00000268729,
ENSG00000268744, ENSG00000268750, ENSG00000268784, ENSG00000268790, ENSG00000268858, ENSG00000268889, ENSG00000269019, ENSG00000269026, ENSG00000269038, ENSG00000269054, ENSG00000269095, ENSG00000269139, ENSG00000269145, ENSG00000269172, ENSG00000269179, ENSG00000269303, ENSG00000269304, ENSG00000269307, ENSG00000269388, ENSG00000269476, ENSG00000269514, ENSG00000269533, ENSG00000269547, ENSG00000269590, ENSG00000269646,
ENSG00000269749, ENSG00000269800, ENSG00000269859, ENSG00000269921, ENSG00000269954, ENSG00000269961, ENSG00000269968, ENSG00000270024, ENSG00000270067, ENSG00000270069, ENSG00000270084, ENSG00000270136, ENSG00000270177, ENSG00000270316, ENSG00000270332, ENSG00000270344, ENSG00000270405, ENSG00000270412, ENSG00000270419, ENSG00000270427, ENSG00000270532, ENSG00000270593, ENSG00000270598, ENSG00000270604, ENSG00000270607,
ENSG00000270614, ENSG00000270673, ENSG00000270705, ENSG00000270706, ENSG00000270754, ENSG00000270761, ENSG00000270775, ENSG00000270799, ENSG00000270808, ENSG00000270839, ENSG00000270876, ENSG00000270889, ENSG00000270929, ENSG00000270982, ENSG00000270993, ENSG00000271002, ENSG00000271013, ENSG00000271022, ENSG00000271040, ENSG00000271099, ENSG00000271119, ENSG00000271150, ENSG00000271163, ENSG00000271192, ENSG00000271200,
ENSG00000271335, ENSG00000271340, ENSG00000271361, ENSG00000271365, ENSG00000271370, ENSG00000271380, ENSG00000271443, ENSG00000271538, ENSG00000271576, ENSG00000271616, ENSG00000271707, ENSG00000271711, ENSG00000271714, ENSG00000271727, ENSG00000271741, ENSG00000271784, ENSG00000271849, ENSG00000271853, ENSG00000271855, ENSG00000271880, ENSG00000271888, ENSG00000271918, ENSG00000271938, ENSG00000271949, ENSG00000271991,
ENSG00000272057, ENSG00000272081, ENSG00000272086, ENSG00000272104, ENSG00000272135, ENSG00000272139, ENSG00000272145, ENSG00000272146, ENSG00000272162, ENSG00000272172, ENSG00000272192, ENSG00000272195, ENSG00000272205, ENSG00000272269, ENSG00000272273, ENSG00000272277, ENSG00000272282, ENSG00000272297, ENSG00000272384, ENSG00000272410, ENSG00000272438, ENSG00000272459, ENSG00000272502, ENSG00000272523, ENSG00000272524,
ENSG00000272525, ENSG00000272556, ENSG00000272562, ENSG00000272617, ENSG00000272645, ENSG00000272647, ENSG00000272657, ENSG00000272662, ENSG00000272663, ENSG00000272677, ENSG00000272679, ENSG00000272692, ENSG00000272693, ENSG00000272721, ENSG00000272741, ENSG00000272752, ENSG00000272762, ENSG00000272772, ENSG00000272801, ENSG00000272822, ENSG00000272853, ENSG00000272869, ENSG00000272884, ENSG00000272888, ENSG00000272894,
ENSG00000272896, ENSG00000272916, ENSG00000272921, ENSG00000272931, ENSG00000272933, ENSG00000272967, ENSG00000272969, ENSG00000272980, ENSG00000272994, ENSG00000273004, ENSG00000273015, ENSG00000273025, ENSG00000273046, ENSG00000273049, ENSG00000273088, ENSG00000273106, ENSG00000273129, ENSG00000273137, ENSG00000273154, ENSG00000273155, ENSG00000273167, ENSG00000273171, ENSG00000273179, ENSG00000273184, ENSG00000273189,
ENSG00000273217, ENSG00000273249, ENSG00000273269, ENSG00000273270, ENSG00000273291, ENSG00000273297, ENSG00000273299, ENSG00000273331, ENSG00000273340, ENSG00000273341, ENSG00000273345, ENSG00000273432, ENSG00000273433, ENSG00000273472, ENSG00000273485, ENSG00000273571, ENSG00000273596, ENSG00000273654, ENSG00000273674, ENSG00000273677, ENSG00000273734, ENSG00000273796, ENSG00000273908, ENSG00000273998, ENSG00000274086,
ENSG00000274099, ENSG00000274259, ENSG00000274322, ENSG00000274346, ENSG00000274396, ENSG00000274430, ENSG00000274547, ENSG00000274605, ENSG00000274760, ENSG00000274798, ENSG00000274832, ENSG00000274864, ENSG00000274874, ENSG00000274884, ENSG00000274922, ENSG00000275069, ENSG00000275198, ENSG00000275294, ENSG00000275372, ENSG00000275468, ENSG00000275613, ENSG00000275630, ENSG00000275645, ENSG00000275646, ENSG00000275674,
ENSG00000275756, ENSG00000275871, ENSG00000275875, ENSG00000275929, ENSG00000275944, ENSG00000275945, ENSG00000275948, ENSG00000276087, ENSG00000276089, ENSG00000276116, ENSG00000276141, ENSG00000276210, ENSG00000276302, ENSG00000276386, ENSG00000276528, ENSG00000276609, ENSG00000276670, ENSG00000276771, ENSG00000276784, ENSG00000276805, ENSG00000276958, ENSG00000276991, ENSG00000277013, ENSG00000277072, ENSG00000277108,
ENSG00000277112, ENSG00000277119, ENSG00000277142, ENSG00000277427, ENSG00000277460, ENSG00000277466, ENSG00000277502, ENSG00000277511, ENSG00000277524, ENSG00000277599, ENSG00000277602, ENSG00000277694, ENSG00000277755, ENSG00000277782, ENSG00000277830, ENSG00000277867, ENSG00000277878, ENSG00000277922, ENSG00000278013, ENSG00000278020, ENSG00000278050, ENSG00000278077, ENSG00000278144, ENSG00000278200, ENSG00000278330,
ENSG00000278451, ENSG00000278822, ENSG00000278887, ENSG00000278922, ENSG00000278952, ENSG00000278966, ENSG00000278977, ENSG00000278982, ENSG00000278991, ENSG00000278993, ENSG00000278999, ENSG00000279021, ENSG00000279035, ENSG00000279048, ENSG00000279063, ENSG00000279066, ENSG00000279075, ENSG00000279086, ENSG00000279114, ENSG00000279140, ENSG00000279161, ENSG00000279204, ENSG00000279212, ENSG00000279227, ENSG00000279235,
ENSG00000279237, ENSG00000279257, ENSG00000279259, ENSG00000279283, ENSG00000279306, ENSG00000279329, ENSG00000279362, ENSG00000279363, ENSG00000279369, ENSG00000279407, ENSG00000279422, ENSG00000279446, ENSG00000279484, ENSG00000279491, ENSG00000279539, ENSG00000279569, ENSG00000279572, ENSG00000279584, ENSG00000279588, ENSG00000279601, ENSG00000279602, ENSG00000279605, ENSG00000279609, ENSG00000279613, ENSG00000279619,
ENSG00000279631, ENSG00000279673, ENSG00000279689, ENSG00000279691, ENSG00000279708, ENSG00000279730, ENSG00000279742, ENSG00000279753, ENSG00000279785, ENSG00000279791, ENSG00000279792, ENSG00000279799, ENSG00000279809, ENSG00000279840, ENSG00000279865, ENSG00000279879, ENSG00000279900, ENSG00000279901, ENSG00000279939, ENSG00000279986, ENSG00000279988, ENSG00000279993, ENSG00000280020, ENSG00000280040, ENSG00000280046,
ENSG00000280116, ENSG00000280129, ENSG00000280132, ENSG00000280154, ENSG00000280161, ENSG00000280168, ENSG00000280186, ENSG00000280187, ENSG00000280194, ENSG00000280211, ENSG00000280217, ENSG00000280233, ENSG00000280238, ENSG00000280247, ENSG00000280254, ENSG00000280265, ENSG00000280277, ENSG00000280303, ENSG00000280326, ENSG00000280331, ENSG00000280359, ENSG00000280367, ENSG00000280417, ENSG00000280426, ENSG00000280440,
ENSG00000280530, ENSG00000280571, ENSG00000280607, ENSG00000280671, ENSG00000280683, ENSG00000280717, ENSG00000280734, ENSG00000280852, ENSG00000280890, ENSG00000280893, ENSG00000280916, ENSG00000280987, ENSG00000281010, ENSG00000281311, ENSG00000281348, ENSG00000281501, ENSG00000282199, ENSG00000282206, ENSG00000282278, ENSG00000282381, ENSG00000282413, ENSG00000282502, ENSG00000282527, ENSG00000282682, ENSG00000282718,
ENSG00000282827, ENSG00000282836, ENSG00000282840, ENSG00000282870, ENSG00000282988, ENSG00000282996, ENSG00000283016, ENSG00000283023, ENSG00000283123, ENSG00000283142, ENSG00000283151, ENSG00000283189, ENSG00000283196, ENSG00000283208, ENSG00000283224, ENSG00000283229, ENSG00000283269, ENSG00000283299, ENSG00000283321, ENSG00000283332, ENSG00000283352, ENSG00000283396, ENSG00000283403, ENSG00000283411, ENSG00000283430,
ENSG00000283515, ENSG00000283528, ENSG00000283549, ENSG00000283563, ENSG00000283580, ENSG00000283590, ENSG00000283635, ENSG00000283663, ENTPD1-AS1, ENTPD2, ENTPD3, ENTPD3-AS1, ENTPD4, ENTPD5, ENTPD6, ENTPD7, ENTPD8, ENTR1, ENTREP2, ENTREP3, ENY2, EOGT, EOLA1, EOLA1-DT, EOLA2,
EOLA2-DT, EOMES, EP300, EP300-AS1, EP400, EP400P1, EPAS1, EPB41, EPB41L1, EPB41L2, EPB41L4A, EPB41L4A-DT, EPB41L4B, EPB41L5, EPC1, EPC1-AS1, EPC2, EPCAM, EPCIP-AS1, EPDR1, EPG5, EPHA1, EPHA10, EPHA2, EPHA3,
EPHA4, EPHA5, EPHA5-AS1, EPHA6, EPHA7, EPHB2, EPHB3, EPHB4, EPHB6, EPHX1, EPHX2, EPHX3, EPIST, EPM2A, EPM2A-DT, EPM2AIP1, EPN1, EPN2, EPN3, EPOR, EPRS1, EPS15, EPS15L1, EPS8, EPS8L1,
EPS8L2, EPS8L3, EPSTI1, ERAL1, ERAP1, ERBB2, ERBB3, ERBIN, ERC1, ERC2, ERCC1, ERCC2, ERCC3, ERCC4, ERCC5, ERCC6, ERCC6L, ERCC6L2, ERCC6L2-AS1, ERCC8, EREG, ERF, ERFE, ERG, ERG28,
ERGIC1, ERGIC2, ERGIC3, ERH, ERI1, ERI2, ERI3, ERICH1, ERICH4, ERICH6, ERICH6-AS1, ERLEC1, ERLIN1, ERLIN2, ERLN, ERMAP, ERMARD, ERMP1, ERN1, ERN2, ERO1A, ERO1B, ERP29, ERP44, ERRFI1,
ERV3-1, ERVK3-1, ERVMER34-1, ESAM, ESAM-AS1, ESCO1, ESCO2, ESD, ESF1, ESPN, ESR1, ESR2, ESRP1, ESRP2, ESRRA, ESRRB, ESRRG, ESS2, ESYT1, ESYT2, ESYT3, ETAA1, ETF1, ETFA, ETFB,
ETFBKMT, ETFDH, ETFRF1, ETHE1, ETNK1, ETNK1-DT, ETNK2, ETNPPL, ETS1, ETS2, ETV1, ETV2, ETV3, ETV4, ETV5, ETV6, ETV7, EVA1A, EVA1B, EVA1C, EVC, EVC2, EVI5, EVI5L, EVL,
EVPL, EVX1-AS, EWSAT1, EWSR1, EXD1, EXD2, EXD3, EXO1, EXO5, EXOC1, EXOC1L, EXOC2, EXOC3, EXOC3L4, EXOC4, EXOC5, EXOC6, EXOC6B, EXOC7, EXOC8, EXOG, EXOSC1, EXOSC10, EXOSC2, EXOSC3,
EXOSC4, EXOSC5, EXOSC6, EXOSC7, EXOSC8, EXOSC9, EXT1, EXT2, EXTL2, EXTL3, EXTL3-AS1, EYA1, EYA2, EYA3, EYA4, EZH1, EZH2, EZR, F12, F2, F2R, F2RL1, F3, F7, F8,
FA2H, FAABTP, FAAH, FAAP100, FAAP20, FAAP24, FABP5, FABP5P3, FADD, FADS1, FADS2, FADS3, FAF1, FAF2, FAH, FAHD1, FAHD2A, FAHD2B, FAIM, FALEC, FAM107B, FAM110A, FAM110B, FAM111A, FAM111A-DT,
FAM111B, FAM114A1, FAM114A2, FAM117A, FAM117B, FAM120A, FAM120AOS, FAM120B, FAM120C, FAM124A, FAM131A, FAM131B-AS2, FAM131C, FAM133B, FAM135A, FAM135B, FAM13A, FAM13B, FAM13C, FAM149A, FAM149B1, FAM151B, FAM151B-DT, FAM153CP, FAM156A,
FAM161A, FAM161B, FAM162A, FAM162B, FAM167A-AS1, FAM168A, FAM168B, FAM169A, FAM169BP, FAM171A2, FAM171B, FAM174A, FAM174A-DT, FAM174B, FAM174C, FAM178B, FAM181B, FAM184A, FAM184B, FAM185A, FAM187A, FAM193A, FAM193B, FAM199X, FAM204A,
FAM20A, FAM20B, FAM20C, FAM216A, FAM217B, FAM218A, FAM219A, FAM219B, FAM21EP, FAM220A, FAM221A, FAM221B, FAM222A, FAM222A-AS1, FAM222B, FAM227A, FAM227B, FAM228A, FAM228B, FAM229B, FAM230C, FAM234A, FAM234B, FAM241A, FAM241B,
FAM24B, FAM25A, FAM27C, FAM32A, FAM3A, FAM3C, FAM43A, FAM43B, FAM47E, FAM47E-STBD1, FAM50A, FAM50B, FAM53A, FAM53B, FAM66B, FAM66C, FAM76A, FAM76B, FAM78B, FAM81A, FAM86B2-DT, FAM86B3P, FAM86C1P, FAM86C2P, FAM86DP,
FAM86EP, FAM86FP, FAM86GP, FAM86HP, FAM86JP, FAM86KP, FAM86MP, FAM88B, FAM89A, FAM89B, FAM8A1, FAM91A1, FAN1, FANCA, FANCB, FANCD2, FANCD2OS, FANCE, FANCG, FANCI, FANCL, FANCM, FANK1, FAR1, FAR2,
FAR2P2, FAR2P3, FARP1, FARP2, FARS2, FARSA, FARSA-AS1, FARSB, FASN, FASTK, FASTKD1, FASTKD2, FASTKD3, FASTKD4, FASTKD5, FAT1, FAT3, FAU, FAUP3, FAUP4, FAXC, FBF1, FBH1, FBL, FBLN1,
FBLN5, FBN1, FBN1-DT, FBN2, FBRS, FBRSL1, FBXL12, FBXL13, FBXL14, FBXL16, FBXL17, FBXL18, FBXL19, FBXL19-AS1, FBXL2, FBXL20, FBXL22, FBXL3, FBXL4, FBXL5, FBXL6, FBXL7, FBXL8, FBXL9P, FBXO10,
FBXO11, FBXO15, FBXO16, FBXO17, FBXO2, FBXO21, FBXO22, FBXO24, FBXO25, FBXO27, FBXO28, FBXO3, FBXO30, FBXO31, FBXO32, FBXO33, FBXO34, FBXO34-AS1, FBXO36, FBXO38, FBXO4, FBXO40, FBXO41, FBXO42, FBXO43,
FBXO44, FBXO45, FBXO46, FBXO47, FBXO48, FBXO5, FBXO7, FBXO8, FBXO9, FBXW11, FBXW2, FBXW4, FBXW5, FBXW7, FBXW8, FBXW9, FCF1, FCGRT, FCHO1, FCHO2, FCHSD1, FCHSD2, FCSK, FDFT1, FDPS,
FDX2, FDXACB1, FDXR, FECH, FEM1A, FEM1B, FEM1C, FEN1, FER, FER1L4, FERMT1, FERMT2, FERMT3, FERRY3, FEZ2, FFAR4, FGD1, FGD3, FGD4, FGD5-AS1, FGD6, FGF10, FGF11, FGF14-AS2, FGF14-IT1,
FGF17, FGF18, FGF19, FGF2, FGF20, FGF22, FGF3, FGF9, FGFR1, FGFR1OP2, FGFR2, FGFR3, FGFR4, FGFRL1, FGGY, FH, FHAD1, FHIP1A, FHIP1A-DT, FHIP1B, FHIP2A, FHIP2B, FHIT, FHL1, FHL1P1,
FHL2, FHL3, FHOD1, FHOD3, FIBCD1, FIBP, FICD, FIG4, FIGN, FIGNL1, FILIP1L, FIP1L1, FIRRM, FIS1, FITM2, FIZ1, FJX1, FKBP10, FKBP11, FKBP14, FKBP15, FKBP1A, FKBP1B, FKBP2, FKBP3,
FKBP4, FKBP4P6, FKBP5, FKBP7, FKBP8, FKBP9, FKBPL, FKRP, FKTN, FKTN-AS1, FLAD1, FLCN, FLII, FLJ13224, FLJ16779, FLJ30679, FLJ33534, FLJ38576, FLNA, FLNB, FLNC-AS1, FLOT1, FLOT2, FLRT2, FLRT2-AS1,
FLRT3, FLT3LG, FLT4, FLVCR1, FLVCR1-DT, FLYWCH1, FLYWCH2, FMC1, FMC1-LUC7L2, FMN1, FMN2, FMNL1, FMNL2, FMNL3, FMO5, FMR1, FMR1-AS1, FN1, FN3K, FN3KRP, FNBP1, FNBP1L, FNBP4, FNDC10, FNDC3A,
FNDC3B, FNDC4, FNIP1, FNIP2, FNTA, FNTB, FO704657.1, FOCAD, FOCAD-AS1, FOLH1, FOS, FOSB, FOSL1, FOSL2, FOXA1, FOXA2, FOXA3, FOXC1, FOXD1, FOXD3, FOXD3-AS1, FOXD4, FOXF2, FOXI1, FOXJ1,
FOXJ2, FOXJ3, FOXK1, FOXK2, FOXL1, FOXM1, FOXN2, FOXN3, FOXN3-AS1, FOXN4, FOXO1, FOXO1B, FOXO3, FOXO3B, FOXO4, FOXP1, FOXP2, FOXP4, FOXP4-AS1, FOXQ1, FOXR1, FOXRED1, FOXRED2, FOXS1, FP565171.1,
FPGS, FPGT, FPGT-TNNI3K, FRA10AC1, FRAS1, FRAT1, FRAT2, FRG1, FRG1-DT, FRG1BP, FRG1CP, FRG1FP, FRG1HP, FRG1JP, FRMD3, FRMD3-AS1, FRMD4A, FRMD5, FRMD6, FRMD6-AS1, FRMD8, FRS2, FRS3, FRY, FRYL,
FRZB, FSAF1, FSCN1, FSCN3, FSD1, FSD1L, FSIP1, FSIP2, FST, FSTL3, FSTL4, FSTL5, FTCDNL1, FTH1, FTH1P10, FTH1P6, FTL, FTO, FTSJ1, FTSJ3, FTX, FUBP1, FUBP3, FUCA1, FUCA2,
FUNDC1, FUNDC2, FUOM, FURIN, FUS, FUT4, FUT8, FUZ, FXN, FXR1, FXR2, FXYD1, FXYD2, FXYD3, FXYD4, FXYD5, FXYD6, FXYD6-AS1, FXYD6-FXYD2, FXYD7, FYCO1, FYRD1, FYTTD1, FZD1, FZD2,
FZD3, FZD4, FZD4-DT, FZD5, FZD6, FZD7, FZD8, FZD9, FZR1, G0S2, G2E3, G3BP1, G3BP2, G6PC3, G6PD, GAA, GAB1, GAB2, GAB3, GABARAP, GABARAPL1, GABARAPL2, GABARAPL3, GABBR1, GABPA,
GABPB1, GABPB2, GABRA5, GABRB3, GABRE, GABRQ, GADD45A, GADD45B, GADD45G, GADD45GIP1, GADL1, GAK, GAL, GAL3ST1, GAL3ST4, GALC, GALE, GALK1, GALK2, GALM, GALNS, GALNT1, GALNT10, GALNT11, GALNT12,
GALNT13, GALNT14, GALNT18, GALNT2, GALNT3, GALNT4, GALNT6, GALNT7, GALNT7-DT, GALNT9, GALNTL6, GALT, GAMT, GAN, GANAB, GANC, GAPDH, GAPDHS, GAPVD1, GAR1, GAR1-DT, GAREM1, GAREM2, GARIN5A, GARIN5B,
GARNL3, GARRE1, GARS1, GART, GAS1, GAS2, GAS2L1, GAS2L2, GAS2L3, GAS5, GAS6, GAS7, GATA2, GATA3, GATA3-AS1, GATA4, GATA6, GATA6-AS1, GATAD1, GATAD2A, GATAD2B, GATB, GATC, GATD1, GATD1-DT,
GATM, GBA1, GBA1LP, GBA2, GBF1, GBX1, GBX2, GBX2-AS1, GCA, GCAT, GCAWKR, GCC1, GCC2, GCC2-AS1, GCDH, GCFC2, GCH1, GCHFR, GCLC, GCLM, GCM2, GCN1, GCNT1, GCNT2, GCNT3,
GCOM1, GCSAML, GCSH, GDA, GDAP1, GDAP1L1, GDAP2, GDE1, GDF1, GDF11, GDF15, GDF5, GDF9, GDI1, GDI2, GDPD1, GDPD5, GDPGP1, GEM, GEMIN2, GEMIN4, GEMIN5, GEMIN6, GEMIN7, GEMIN8,
GEN1, GET1, GET3, GET4, GFAP, GFER, GFI1B, GFM1, GFM2, GFOD1, GFOD2, GFOD3P, GFPT1, GFPT2, GFRA2, GFUS, GFY, GGA1, GGA2, GGA3, GGACT, GGCT, GGCTP1, GGCX, GGH,
GGN, GGNBP2, GGPS1, GGT1, GGT7, GHDC, GHET1, GHR, GHRHR, GID4, GID8, GIGYF2, GIHCG, GIN1, GINS1, GINS2, GINS3, GINS4, GIPC1, GIPC2, GIPR, GIT1, GIT2, GJB3, GJC1,
GJC3, GJD2, GJD2-DT, GJD3, GK, GK5, GKAP1, GLA, GLB1, GLB1L, GLB1L2, GLCCI1, GLCE, GLDC, GLE1, GLG1, GLI1, GLI2, GLI4, GLIPR1L1, GLIPR1L2, GLIPR2, GLIS2, GLIS3, GLMN,
GLMP, GLO1, GLOD4, GLP1R, GLP2R, GLRA1, GLRA3, GLRB, GLRX, GLRX2, GLRX3, GLRX5, GLS, GLS2, GLT8D1, GLT8D2, GLTC1, GLTP, GLUD1, GLUD1P2, GLUD1P3, GLUD2, GLUL, GLYATL1, GLYCTK,
GLYR1, GM2A, GMCL1, GMCL2, GMDS, GMDS-DT, GMEB1, GMEB2, GMFB, GMFG, GMIP, GML, GMNC, GMNN, GMPPA, GMPPB, GMPR, GMPR2, GMPS, GNA11, GNA12, GNA13, GNAI1, GNAI2, GNAI3,
GNAL, GNAO1, GNAO1-DT, GNAQ, GNAS, GNAS-AS1, GNAT2, GNAZ, GNB1, GNB1-DT, GNB1L, GNB2, GNB3, GNB4, GNB5, GNE, GNG11, GNG12, GNG12-AS1, GNG2, GNG5, GNG7, GNG8, GNL1, GNL2,
GNL3, GNL3L, GNMT, GNPAT, GNPDA1, GNPDA2, GNPNAT1, GNPTAB, GNPTG, GNRHR2, GNS, GOLGA1, GOLGA2, GOLGA2P10, GOLGA2P5, GOLGA3, GOLGA4, GOLGA4-AS1, GOLGA5, GOLGA7, GOLGA7B, GOLGA7B-DT, GOLGA8A, GOLGA8B, GOLGB1,
GOLIM4, GOLM1, GOLM2, GOLPH3, GOLPH3L, GOLT1A, GOLT1B, GON4L, GON7, GOPC, GORAB, GORAB-AS1, GORASP1, GORASP2, GOSR1, GOSR2, GOT1, GOT1-DT, GOT2, GP6, GPAA1, GPALPP1, GPAM, GPANK1, GPAT3,
GPAT4, GPATCH11, GPATCH2, GPATCH2L, GPATCH3, GPATCH4, GPATCH8, GPBP1, GPBP1L1, GPC1, GPC1-AS1, GPC2, GPC5, GPCPD1, GPD1L, GPD2, GPER1, GPHN, GPHRA, GPHRB, GPI, GPKOW, GPLD1, GPM6A, GPN1,
GPN2, GPN3, GPNMB, GPR107, GPR108, GPR12, GPR137, GPR137B, GPR137C, GPR146, GPR153, GPR155, GPR156, GPR157, GPR158, GPR160, GPR161, GPR162, GPR17, GPR176, GPR176-DT, GPR180, GPR19, GPR199P, GPR20,
GPR3, GPR35, GPR37, GPR39, GPR4, GPR63, GPR83, GPR85, GPR89P, GPRASP2, GPRASP3, GPRC5A, GPRC5B, GPRC5C, GPRC5D-AS1, GPRIN1, GPRIN3, GPS1, GPS2, GPSM1, GPSM2, GPSM3, GPT2, GPX1, GPX2,
GPX3, GPX4, GRAMD1A, GRAMD1C, GRAMD2A, GRAMD2B, GRAMD4, GRB10, GRB14, GRB2, GRB7, GREB1L, GREB1L-DT, GREM1, GREM2, GRHL1, GRHL2, GRHL2-DT, GRHPR, GRIA2, GRID1, GRID2IP, GRIFIN, GRIK4, GRIN1,
GRIN2B, GRIN2C, GRIN2D, GRIN3B, GRINA, GRIP2, GRIPAP1, GRK1, GRK2, GRK3, GRK3-AS1, GRK4, GRK5, GRK6, GRM1, GRM2, GRM5, GRM8, GRN, GRPEL1, GRPEL2, GRSF1, GRTP1, GRTP1-AS1, GRWD1,
GS1-24F4.2, GSAP, GSC, GSDMA, GSDMD, GSDME, GSE1, GSEC, GSG1L, GSG1L2, GSK3A, GSK3B, GSK3B-DT, GSKIP, GSN, GSPT1, GSPT2, GSR, GSS, GSTA4, GSTCD, GSTK1, GSTM3, GSTM4, GSTO1,
GSTO2, GSTP1, GSTZ1, GSX1, GTF2A1, GTF2A1-AS1, GTF2A1L, GTF2A2, GTF2B, GTF2E1, GTF2E2, GTF2F1, GTF2F2, GTF2H1, GTF2H2C, GTF2H3, GTF2H4, GTF2H5, GTF2I, GTF2IP12, GTF2IP4, GTF2IRD1, GTF2IRD1P1, GTF2IRD2, GTF2IRD2B,
GTF3A, GTF3C1, GTF3C2, GTF3C2-AS2, GTF3C3, GTF3C4, GTF3C5, GTF3C6, GTPBP1, GTPBP2, GTPBP3, GTPBP4, GTPBP6, GTPBP8, GTSE1, GTSE1-DT, GUCA2A, GUCD1, GUCY1B1, GUF1, GUK1, GULP1, GUSB, GUSBP1, GUSBP11,
GUSBP2, GUSBP5, GVQW3, GXYLT1, GXYLT1P7, GXYLT2, GYG1, GYG2, GYS1, GZF1, H1-0, H1-10, H1-2, H1-4, H1-5, H1-9P, H2AC10P, H2AC11, H2AC12, H2AC13, H2AC14, H2AC15, H2AC16, H2AC17, H2AC20,
H2AC21, H2AC25, H2AC2P, H2AC6, H2AC7, H2AJ, H2AX, H2AZ1, H2AZ2, H2AZ2-DT, H2BC10, H2BC11, H2BC12, H2BC13, H2BC14, H2BC15, H2BC17, H2BC18, H2BC21, H2BC26, H2BC27P, H2BC2P, H2BC3, H2BC4, H2BC5,
H2BC6, H2BC7, H3-3A, H3-3B, H3C1, H3C10, H3C11, H3C12, H3C7, H3C9P, H4C1, H4C11, H4C12, H4C13, H4C16, H4C4, H4C8, H6PD, HAAO, HABP2, HABP4, HACD1, HACD2, HACD3, HACD4,
HACE1, HACL1, HACL2, HADH, HADHA, HADHB, HAGH, HAGHL, HAGLR, HAL, HAMP, HAND2, HAND2-AS1, HAP1, HAPLN1, HAPLN4, HAPSTR1, HAPSTR2, HAR1B, HARBI1, HARS1, HARS2, HAS1, HAS2, HAS2-AS1,
HAS3, HASPIN, HAT1, HAUS1, HAUS2, HAUS3, HAUS4, HAUS5, HAUS5-DT, HAUS7, HAUS8, HAVCR1, HAX1, HBEGF, HBM, HBP1, HBQ1, HBS1L, HCCS, HCCS-DT, HCFC1, HCFC1R1, HCFC2, HCG15, HCG18,
HCG20, HCG25, HCG27, HCG9, HCK, HCN1, HCN2, HCN3, HCP5, HDAC1, HDAC10, HDAC11, HDAC11-AS1, HDAC2, HDAC3, HDAC4, HDAC4-AS1, HDAC5, HDAC6, HDAC7, HDAC8, HDAC9, HDDC2, HDDC3, HDGF

Factor: CRTC2 (CREB regulated transcription coactivator 2)
